# POP5

Organism: Homo sapiens
Source: miEAA, miRTarBase mature

microRNAs (8):
- hsa-miR-124-3p
- hsa-miR-4537
- hsa-miR-455-3p
- hsa-miR-4640-5p
- hsa-miR-4726-5p
- hsa-miR-6499-3p
- hsa-miR-6508-3p
- hsa-miR-6516-5p
